Relations of Homo sapiens FAM156B in curated interaction databases, through Pathway Commons

FAM156B interacts with ATRIP (IntAct/BioGRID) [PMID 25416956]; CRACR2A (IntAct/BioGRID) [PMID 32296183]; GADD45G (IntAct/BioGRID) [PMID 32296183]; HNRNPH1 (BioGRID) [PMID 26760575]; MAGEA11 (IntAct/BioGRID/HPRD) [PMID 16189514]; SAT1 (IntAct/BioGRID) [PMID 25416956]; TEX11 (IntAct/BioGRID) [PMID 25416956]; TFIP11 (IntAct/BioGRID) [PMID 25416956].